positive regulation of heart growth
Canis lupus familiaris, Gene Ontology annotations

Any process that increases the rate or extent of heart growth. Heart growth is the increase in size or mass of the heart.

Identifier: GO:0060421
Parent terms: is a positive regulation of organ growth; is a regulation of heart growth
Regulates: positively regulates heart growth
Child terms with annotated genes: positive regulation of cardiac muscle tissue growth (9)
Aspect: biological process
Evidence codes: IEA electronic annotation

Genes annotated directly (2):
- ACACB (acetyl-CoA carboxylase beta): involved in, IEA
- PROX1 (prospero homeobox 1): involved in, IEA

Further genes annotated to more specific terms (9):
- BMPR1A (bone morphogenetic protein receptor type 1A)
- EDN1 (endothelin 1)
- NOTCH1 (notch receptor 1)
- BMP10 (bone morphogenetic protein 10)
- YAP1 (Yes1 associated transcriptional regulator)
- ERBB4 (erb-b2 receptor tyrosine kinase 4)
- TBX20 (T-box transcription factor 20)
- ZFPM2 (zinc finger protein, FOG family member 2)
- TBX2 (T-box transcription factor 2)
